PMC10363146-41598 2023 38681 MOESM1 ESM.pdf-502-NR5A2 NR5A2
Homo sapiens, Enrichr library Rummagene transcription factors

Study: PMC10363146
Set type: gene sets mined from supplementary tables of open-access papers
Resource: https://rummagene.com/

Genes (23):
- TMEM147 (transmembrane protein 147)
- VPS54 (VPS54 subunit of GARP complex)
- CLIC5 (CLIC family member 5)
- EPB41L4B (erythrocyte membrane protein band 4.1 like 4B)
- SLC16A9 (solute carrier family 16 member 9)
- KL (klotho)
- FANCM (FA complementation group M)
- PREX2 (phosphatidylinositol-3,4,5-trisphosphate dependent Rac exchange factor 2)
- BMPR1A (bone morphogenetic protein receptor type 1A)
- ADIPOR1 (adiponectin receptor 1)
- NECTIN3 (nectin cell adhesion molecule 3)
- HNRNPA3 (heterogeneous nuclear ribonucleoprotein A3)
- NTRK2 (neurotrophic receptor tyrosine kinase 2)
- AKT3 (AKT serine/threonine kinase 3)
- DTD2 (D-aminoacyl-tRNA deacylase 2)
- PNN (pinin, desmosome associated protein)
- MTPAP (mitochondrial poly(A) polymerase)
- MRPL42 (mitochondrial ribosomal protein L42)
- CC2D2B (coiled-coil and C2 domain containing 2B)
- WDFY1 (WD repeat and FYVE domain containing 1)
- SPINK6 (serine peptidase inhibitor Kazal type 6)
- LIN9 (lin-9 DREAM MuvB core complex component)
- PIKFYVE (phosphoinositide kinase, FYVE-type zinc finger containing)
